Organism: Homo sapiens
Source: miEAA, miRPathDB GO Biological process mature

microRNAs (1):
hsa-miR-218-5p

microRNA set: midgut development
